PD228177
Homo sapiens, Probes & Drugs

Targets (8):
- NPSR1 (neuropeptide S receptor 1): biochemical pActivity 5.0
- MAPT (microtubule associated protein tau): biochemical pActivity 4.55
- MEN1 (menin 1): biochemical pActivity 4.85
- ALDH1A1 (aldehyde dehydrogenase 1 family member A1): biochemical pActivity 4.55
- POLB (DNA polymerase beta): biochemical pActivity 4.2
- TSHR (thyroid stimulating hormone receptor): biochemical pActivity 4.6
- KMT2A (lysine methyltransferase 2A): biochemical pActivity 4.85
- FTL (ferritin light chain): biochemical pActivity 5.25
